Organism: Gallus gallus
Source: Gene Ontology annotations
Aspect: molecular function
Evidence codes: IBA biological aspect of ancestor; IEA electronic annotation

Genes annotated directly (1):
- LOC101747367 (uricase-like): enables, IEA; IBA

GO term: urate oxidase activity
Catalysis of the reaction: urate + O2 + H2O = 5-hydroxyisourate + H2O2.
Identifier: GO:0004846
Parent terms: is a oxidoreductase activity, acting on other nitrogenous compounds as donors, oxygen as acceptor
